Organism: Homo sapiens
Source: Harmonizome dataset GeneSigDB Published Gene Signatures
Set type: PubMedID
Association: gene-PubMedID associations by PubMedID of publication reporting gene signature
Measurement: association by data aggregation

Genes (211):
MIR100, MIR106A, MIR106B, MIR107, MIR10A, MIR124-1, MIR124-2, MIR125A, MIR125B1, MIR125B2, MIR126, MIR129-1, MIR129-2, MIR130A, MIR130B, MIR136, MIR138-1, MIR141, MIR142, MIR143, MIR145, MIR146A, MIR146B, MIR147B, MIR149,
MIR150, MIR151A, MIR155, MIR15A, MIR15B, MIR16-1, MIR17, MIR181A1, MIR181A2, MIR181B1, MIR183, MIR184, MIR185, MIR186, MIR187, MIR1908, MIR191, MIR193A, MIR193B, MIR195, MIR197, MIR199A1, MIR199A2, MIR19A, MIR19B1,
MIR200A, MIR200B, MIR200C, MIR202, MIR208A, MIR20A, MIR20B, MIR21, MIR214, MIR215, MIR22, MIR221, MIR222, MIR223, MIR23A, MIR23B, MIR24-1, MIR25, MIR26A1, MIR26B, MIR27A, MIR27B, MIR296, MIR297, MIR298,
MIR299, MIR29A, MIR29B1, MIR29C, MIR300, MIR302C, MIR302D, MIR30A, MIR30B, MIR30C1, MIR30C2, MIR30D, MIR30E, MIR32, MIR320A, MIR326, MIR331, MIR338, MIR339, MIR340, MIR34A, MIR34B, MIR34C, MIR361, MIR365A,
MIR371A, MIR374A, MIR374B, MIR378A, MIR381, MIR382, MIR422A, MIR423, MIR424, MIR451A, MIR452, MIR483, MIR485, MIR486-1, MIR487B, MIR488, MIR490, MIR491, MIR492, MIR494, MIR498, MIR500A, MIR503, MIR505, MIR508,
MIR509-3, MIR510, MIR518B, MIR518C, MIR518E, MIR519D, MIR519E, MIR520D, MIR524, MIR525, MIR526B, MIR527, MIR542, MIR548B, MIR549A, MIR550A1, MIR551A, MIR551B, MIR552, MIR553, MIR557, MIR574, MIR576, MIR583, MIR584,
MIR585, MIR586, MIR596, MIR600, MIR602, MIR611, MIR612, MIR615, MIR617, MIR620, MIR622, MIR623, MIR625, MIR628, MIR629, MIR630, MIR631, MIR634, MIR635, MIR636, MIR637, MIR638, MIR640, MIR642A, MIR645,
MIR647, MIR657, MIR658, MIR659, MIR663A, MIR665, MIR668, MIR671, MIR675, MIR708, MIR765, MIR766, MIR874, MIR877, MIR885, MIR887, MIR888, MIR890, MIR891A, MIR920, MIR921, MIR92B, MIR93, MIR933, MIR934,
MIR938, MIR939, MIR943, MIR99A, MIR99B, MIRLET7A2, MIRLET7B, MIRLET7C, MIRLET7D, MIRLET7E, MIRLET7I

Set: 20028859-TableS2
Study: PMID:20028859
Link: http://genesigdb.org/genesigdb/signaturedetail.jsp?signatureId=20028859-TableS2
